# Hyperaldosteronism, Familial, Type II

Organism: Homo sapiens
Source: DisGeNET, all sources
Class: Disease or Syndrome

Score 0.3 or more (1):
CLCN2

Score 0.1 to 0.3 (1):
FAM131A

Score below 0.1, mostly text-mined (6):
- PCSK9 (proprotein convertase subtilisin/kexin type 9)
- FLNB (filamin B)
- GNA12 (G protein subunit alpha 12)
- KCNJ5 (potassium inwardly rectifying channel subfamily J member 5)
- PMS2 (PMS1 homolog 2, mismatch repair system component)
- RBAK (RB associated KRAB zinc finger)

UMLS: C1854107
